# polycystic ovary syndrome

Organism: Danio rerio
Source: Alliance of Genome Resources disease annotations
Evidence codes: IEA electronic annotation

An ovarian dysfunction that is characterized by hyperandrogenism, polycystic ovaries, hirsutism, oligomenorrhea or amenorrhea, anovulation and excessive body weight.

Associated genes (58):
- adipoqa (adiponectin, C1Q and collagen domain containing, a): marker via orthology, IEA based on ADIPOQ (Hsa)
- adipoqb (adiponectin, C1Q and collagen domain containing, b): marker via orthology, IEA based on ADIPOQ (Hsa)
- adra1ab (adrenoceptor alpha 1Ab): marker via orthology, IEA based on Adra1a (Rno)
- adra1bb (adrenoceptor alpha 1Bb): marker via orthology, IEA based on Adra1b (Rno)
- adrb2a (adrenoceptor beta 2, surface a): marker via orthology, IEA based on Adrb2 (Rno)
- adrb2b (adrenoceptor beta 2, surface b): marker via orthology, IEA based on Adrb2 (Rno)
- adrb3b (adrenoceptor beta 3b): marker via orthology, IEA based on Adrb3 (Rno)
- akt2 (AKT serine/threonine kinase 2): implicated via orthology, IEA based on Akt2 (Mmu)
- amh (anti-Mullerian hormone): marker via orthology, IEA based on AMH (Hsa)
- anxa1a (annexin A1a): marker via orthology, IEA based on Anxa1 (Rno)
- anxa1b (annexin A1b): marker via orthology, IEA based on Anxa1 (Rno)
- anxa1c (annexin A1c): marker via orthology, IEA based on Anxa1 (Rno)
- anxa1d (annexin A1d): marker via orthology, IEA based on Anxa1 (Rno)
- ar (androgen receptor): implicated via orthology, IEA based on AR (Hsa)
- atp5f1b (ATP synthase F1 subunit beta): marker via orthology, IEA based on Atp5f1b (Rno)
- bcl2a (BCL2 apoptosis regulator a): marker via orthology, IEA based on Bcl2 (Rno)
- capn10 (calpain 10): implicated via orthology, IEA based on CAPN10 (Hsa)
- ccnd1 (cyclin D1): implicated via orthology, IEA based on cyd-1 (Cel)
- ccnd2a (cyclin D2, a): implicated via orthology, IEA based on cyd-1 (Cel)
- ccnd2b (cyclin D2, b): implicated via orthology, IEA based on cyd-1 (Cel)
- ccnd3 (cyclin D3): implicated via orthology, IEA based on cyd-1 (Cel)
- ccndx (cyclin Dx): implicated via orthology, IEA based on cyd-1 (Cel)
- cd36 (CD36 molecule (CD36 blood group)): implicated via orthology, IEA based on Cd36 (Rno)
- comta (catechol-O-methyltransferase a): marker via orthology, IEA based on COMT (Hsa)
- comtb (catechol-O-methyltransferase b): marker via orthology, IEA based on COMT (Hsa)
- cyp17a1 (cytochrome P450 family 17 subfamily A member 1): marker via orthology, IEA based on CYP17A1 (Hsa)
- cyp17a2 (cytochrome P450, family 17, subfamily A, polypeptide 2): marker via orthology, IEA based on CYP17A1 (Hsa)
- cyp19a1a (cytochrome P450 family 19 subfamily A member 1a): marker via orthology, IEA based on Cyp19a1 (Rno) | implicated via orthology, IEA based on CYP19A1 (Hsa)
- cyp19a1b (cytochrome P450 family 19 subfamily A member 1b): implicated via orthology, IEA based on CYP19A1 (Hsa) | marker via orthology, IEA based on Cyp19a1 (Rno)
- cyp1a (cytochrome P450, family 1, subfamily A): implicated via orthology, IEA based on CYP1A1 (Hsa)
- fsta (follistatin a): implicated via orthology, IEA based on FST (Hsa)
- fstb (follistatin b): implicated via orthology, IEA based on FST (Hsa)
- gip (gastric inhibitory polypeptide): marker via orthology, IEA based on GIP (Hsa)
- gpx3 (glutathione peroxidase 3): marker via orthology, IEA based on Gpx3 (Rno)
- hsd17b7 (hydroxysteroid 17-beta dehydrogenase 7): marker via orthology, IEA based on Hsd17b7 (Rno)
- hsd3b2 (hydroxy-delta-5-steroid dehydrogenase, 3 beta- and steroid delta-isomerase 2): marker via orthology, IEA based on HSD3B2 (Hsa), Hsd3b1 (Rno)
- igf1 (insulin like growth factor 1): marker via orthology, IEA based on IGF1 (Hsa)
- mmp2 (matrix metallopeptidase 2): marker via orthology, IEA based on Mmp2 (Rno)
- ncoa2 (nuclear receptor coactivator 2): implicated via orthology, IEA based on Ncoa2 (Rno)
- ncoa4 (nuclear receptor coactivator 4): marker via orthology, IEA based on NCOA4 (Hsa)
- ncor1 (nuclear receptor corepressor 1): implicated via orthology, IEA based on Ncor1 (Rno)
- ngfa (nerve growth factor a (beta polypeptide)): implicated via orthology, IEA based on NGF (Hsa)
- ngfb (nerve growth factor b (beta polypeptide)): implicated via orthology, IEA based on NGF (Hsa)
- ngfrb (nerve growth factor receptor b): marker via orthology, IEA based on Ngfr (Rno)
- nr3c1 (nuclear receptor subfamily 3, group C, member 1 (glucocorticoid receptor)): marker via orthology, IEA based on Nr3c1 (Rno)
- nr3c2 (nuclear receptor subfamily 3, group C, member 2): implicated via orthology, IEA based on Nr3c2 (Rno)
- pde4d (phosphodiesterase 4D, cAMP-specific): marker via orthology, IEA based on Pde4d (Rno) | implicated via orthology, IEA based on Pde4d (Rno)
- pecam1a (platelet and endothelial cell adhesion molecule 1a): marker via orthology, IEA based on PECAM1 (Hsa)
- pecam1b (platelet and endothelial cell adhesion molecule 1b): marker via orthology, IEA based on PECAM1 (Hsa)
- pgr (progesterone receptor): marker via orthology, IEA based on Pgr (Rno)
- serpine1 (serpin peptidase inhibitor, clade E (nexin, plasminogen activator inhibitor type 1), member 1): marker via orthology, IEA based on SERPINE1 (Hsa)
- star (steroidogenic acute regulatory protein): marker via orthology, IEA based on Star (Rno)
- th (tyrosine hydroxylase): marker via orthology, IEA based on Th (Rno)
- tnfsf10 (TNF superfamily member 10): marker via orthology, IEA based on Tnfsf10 (Rno)
- vdra (vitamin D receptor a): implicated via orthology, IEA based on VDR (Hsa)
- vdrb (vitamin D receptor b): implicated via orthology, IEA based on VDR (Hsa)
- vegfaa (vascular endothelial growth factor Aa): marker via orthology, IEA based on VEGFA (Hsa)
- vegfab (vascular endothelial growth factor Ab): marker via orthology, IEA based on VEGFA (Hsa)

Identifier: DOID:11612
Synonyms: hyperandrogenemia; multicystic ovaries; PCO; PCO1; PCOS; PCOS1
Parent terms: is a ovarian dysfunction; is a syndrome; is a ovarian cyst
